Relations of Saccharomyces cerevisiae MDH1 in curated interaction databases, through Pathway Commons

MDH1 interacts with AAC1 (IntAct) [PMID 14517307]; ACO1 (IntAct) [PMID 16429126, 22034500]; ADH2 (IntAct) [PMID 22034500]; ADH3 (IntAct) [PMID 22034500]; BAT1 (IntAct) [PMID 22034500]; BAT2 (IntAct) [PMID 22034500]; BUD31 (BioGRID) [PMID 15303280]; CDC10 (IntAct) [PMID 16429126]; CDC20 (IntAct/BioGRID) [PMID 11805837]; COX20 (BioGRID) [PMID 27550809]; ENO1 (IntAct) [PMID 22034500]; HEM1 (IntAct) [PMID 22034500]; IDH1 (IntAct) [PMID 22034500]; IDH2 (IntAct) [PMID 22034500]; LEU1 (IntAct) [PMID 22034500]; MRM1 (IntAct) [PMID 22034500]; MRP1 (IntAct) [PMID 22034500]; MRPL15 (IntAct) [PMID 22034500]; MRPL17 (IntAct) [PMID 22034500]; MRPL23 (IntAct) [PMID 22034500]; MRPL28 (IntAct) [PMID 22034500]; MRPL3 (IntAct) [PMID 22034500]; MRPL35 (IntAct) [PMID 22034500]; MRPL49 (IntAct) [PMID 22034500]; MRPL51 (IntAct) [PMID 22034500].
MDH1 interacts with MRPS35 (IntAct) [PMID 22034500]; MRPS9 (IntAct) [PMID 22034500]; NAB2 (BioGRID) [PMID 19840948]; PGK1 (IntAct) [PMID 22034500]; RAD51 (IntAct) [PMID 16429126]; RAD53 (IntAct/BioGRID) [PMID 11805837]; RAD54 (IntAct/BioGRID) [PMID 11805837]; RPL13A (IntAct) [PMID 22034500]; RPL32 (IntAct) [PMID 22034500]; RPS5 (IntAct) [PMID 22034500]; SDH1 (IntAct) [PMID 22034500]; SSA2 (IntAct) [PMID 16429126, 22034500]; TIF1 (IntAct) [PMID 22034500]; TPI1 (IntAct) [PMID 22034500].